Organism: Homo sapiens
Source: Harmonizome dataset CTD Gene-Chemical Interactions
Set type: chemical
Association: gene-chemical associations by manual literature curation
Measurement: association by literature curation

Genes (14):
NFKBIA, MAPK8, BCL2, CASP7, MAPK3, BAX, PRKCD, MAPK1, SRC, PTK2, MAPK10, CASP9, RELA, PRKCE

Gene list: Pt(O,O'-acac)(gamma-acac)(DMS)
Link: http://ctdbase.org/detail.go?type=chem&acc=C527556
